Organism: Homo sapiens
Source: Enrichr library COVID-19 Related Gene Sets 2021
Set type: gene sets from coronavirus studies: infection signatures, host interactors and screen hits
Resource: https://maayanlab.cloud/covid19/

Genes (477):
APTX, RAMP2, AFAP1L2, BARD1, SLC35F6, CDCA2, CHD4, FAM216B, NUP205, IFI27, MAGED2, LGALS3BP, HDDC2, CHID1, POLA2, CCDC97, RIMS3, KLRD1, RAD51AP1, GZMB, TRIL, PRR5L, EMC9, WDR11, TP53BP1,
IFI16, SPTAN1, RIGI, ENPP4, VWA1, CNP, ARAP2, NUP133, GANC, POLR3F, KIF3C, CCL3L3, SYTL2, MYO1E, PARP4, PLA2G4C, TMEM255A, FBXO6, ST7, MKI67, CUL1, PDE8B, TESK2, PML, LAG3,
RSAD2, TSHZ1, KAT2A, GALK1, KLHL11, HHAT, PRF1, RELB, HIVEP2, MAMDC4, CERKL, MT1X, ZW10, HES4, POM121C, ARHGEF3, FASN, TNFRSF21, EIF3A, SYNCRIP, MAD2L2, GIMAP8, TMEM53, ATAD2, CTPS2,
PCK2, HELZ2, CANX, TRIM39, TM2D2, UHRF1, FRMD4B, APOBEC3C, ZBTB2, DHX36, ITGAL, TTC39A, SYNM, EHD4, PRKCA, GPR35, C1QA, ZSWIM3, HDAC7, CLCN2, PDCD1LG2, OSR2, DMAP1, AIFM1, USP33,
CACNA1D, HMMR, OTUD7B, DDX60L, SLC16A5, TMX3, BST2, CDCA3, CTNND1, SCLT1, RUSC2, P2RY6, DPEP1, FUBP3, SLC29A1, SIGLEC1, RPN2, KIFC1, DENND1C, EXT1, NCOA7, ARV1, LAS1L, NMRK1, EPX,
EXT2, DHX58, ROBO3, NMUR1, TOR1B, GBP2, SPATA13, C2, ALDH6A1, PLD4, CCDC120, IL27, ADAMDEC1, IL18BP, PRPF8, RPF2, SLAMF7, KLF4, ATG4C, RPS6KA3, COMTD1, SNX12, DDX60, CXCL10, LPCAT3,
AGPAT3, IP6K2, MTCL3, PLA1A, PTPRO, CTTNBP2, TFRC, IL15RA, AP1G2, CD300E, REEP6, PRKCH, TNFRSF18, RFX7, NSUN3, AMDHD2, DTWD1, SLFN5, TRAPPC9, CD274, DNPEP, CDK8, ADCY9, RFT1, TMEM123,
ADA, GORASP1, HCFC1, ANKRD50, TRIM14, WDHD1, ECD, P2RY14, SIM2, RGL4, FBXO45, NOAZFP, EXOC2, LIPA, KLRC3, GBP6, MICAL1, BHLHE40, ABHD6, FAM151A, HEG1, MOCOS, MCM5, CDC6, RHBDF2,
IFITM1, JAKMIP1, ZBP1, TREX1, ABCA6, F5, CUL5, IFIT5, CSF1, MVK, AASS, WDR41, TMEM176A, SARS2, TUBGCP2, OAS1, SCIMP, ZNF182, NAGLU, SASH1, CCR5, TM9SF4, GMPPA, PLBD2, PTPN11,
OAS3, MTMR4, SAMD10, UBE3D, TMPRSS2, SEC23IP, GBP3, ZNF223, GOLIM4, DNAJC25, MAFB, ETV7, RIN2, SPN, INCENP, CAPN2, NNT, CYB561D2, UNC45A, TMEM161A, MR1, TARP, JAKMIP2, CCL22, IFI35,
GZMH, DNMT1, PTGIR, FGFBP2, SHROOM1, SPATS2L, PDE1B, IRF7, ASAP3, GTF3C1, CYSLTR2, TIFAB, SAMD3, NUF2, POP4, APOBEC3B, CDKN1C, NR1H3, LEO1, SLC52A1, DPY19L4, SLC3A2, PDIA6, MYOF, PELI3,
ZNF441, PARP10, IFI6, PEX13, CMPK2, TMEM51, LPL, IFIT2, TMEM14A, CD68, LGMN, RENBP, GCLC, UNC93B1, LGALSL, C3, SETD1A, SRGAP3, NUP93, EPHX3, IFI44, IFI44L, PROSER1, ZMYND12, RXRG,
ITGA4, PLA2G15, GZMA, ZNF416, CYP4V2, GPRIN2, DPP3, APOBEC3A, NAGA, CISH, HTATSF1, SLC39A13, SDC3, EIF2AK2, PFKP, NCR1, STAT1, POFUT4, PIGS, ISG20, POLR1A, KLHDC7B, TRIM38, ACAP1, HSD17B7,
UBQLN2, CCAR1, AGAP2, CACNA1H, MX2, PPM1J, GIMAP4, TCF7L2, PI4K2B, WDR7, ATP13A1, CNDP2, P2RX7, HIRA, XAF1, UMODL1, HERC6, KLHDC4, PLEKHN1, ACVR1, ACSL3, C1QB, MPG, PARP11, KIAA1614,
TRPM4, MOV10, HPGDS, SLC67A1, PIGN, ACO1, XPO1, MAN1A1, MPEG1, SPRY2, GBP1, NKG7, STAT2, RNASEL, HUWE1, PARP15, ABI3, CIAPIN1, ATF3, ZCCHC2, SH3PXD2B, KLRC1, SLFN13, OASL, GINS3,
RGL1, NRAS, PARP12, LIG1, MDC1, ARRDC3, SLCO4A1, EIF4G1, IL21R, CDADC1, EPSTI1, APOL2, ZMYM3, GOLGB1, VPS13A, MCOLN2, RAD18, PGPEP1, RNF150, STIM1, HAUS1, SLC20A1, PALLD, SCOC, AMOT,
CCDC134, LY6E, PARP14, MX1, HERC5, AGRN, RTP4, SAMD4A, MIA3, TMEM106A, FCGR3B, G6PC3, MT1E, NSUN2, SERPING1, CHRNB2, SFXN3, EXOSC10, APOL6, CD180, MS4A7, PAK3, FRRS1, TGIF2, GPAM,
DHDH, USP18, CYP1B1, ZYG11B, EPS8, ISG15, FTO, SEC31A, TUBG1, LPIN2, ATRAID, SYNE1, S1PR5, ZNG1C, PCTP, OAS2, IFIT1, SAMHD1, E2F6, FRYL, IBTK, CD4, NAGPA, CC2D1B, GFI1,
C1QC, CX3CR1, SEC24C, SLC25A53, CCND2, PCDH1, ACLY, STRIP2, HDHD3, GABRA5, DECR2, HYOU1, TRIM6, FLYWCH2, TRIM21, L2HGDH, NFIC, TIPE3, DHCR7, IARS2, CTSC, ADRA1D, CD200R1L, RAB44, PIGT,
IFIT3, ZNF202

Gene list: Top 500 up genes for SARS-CoV-2 infection in Rhesus macaques at Group 3 dose in PBMCs at 4 DPI from GSE156701
Study: GSE156701
